Vomeronasal_organ
Homo sapiens, Enrichr library Jensen TISSUES

Set type: genes or proteins expressed in a tissue or cell type
Resource: http://tissues.jensenlab.org/

Genes (10):
- ANO2 (anoctamin 2)
- CNGA4 (cyclic nucleotide gated channel subunit alpha 4)
- EBF4 (EBF transcription factor 4)
- ENKUR (enkurin, TRPC channel interacting protein)
- GAP43 (growth associated protein 43)
- GNAO1 (G protein subunit alpha o1)
- ODR4 (odr-4 GPCR localization factor homolog)
- PEG13 (paternally expressed 13)
- UMODL1 (uromodulin like 1)
- ZHX3 (zinc fingers and homeoboxes 3)
